microRNA set: CGCAAUA
Species: Mus musculus
Database: miEAA, miRBase Seed family mature

microRNAs (1):
mmu-miR-8115
